LINC00624 (Homo sapiens): relations recorded in curated interaction databases

LINC00624 interacts with ACTA1 (BioGRID) [PMID 36252997]; ACTC1 (BioGRID) [PMID 36252997]; ADAR (BioGRID) [PMID 36252997]; ALB (BioGRID) [PMID 36252997]; CCT2 (BioGRID) [PMID 36252997]; CCT4 (BioGRID) [PMID 36252997]; CPNE3 (BioGRID) [PMID 36252997]; DDX42 (BioGRID) [PMID 32869873]; DDX5 (BioGRID) [PMID 36252997]; EIF2AK2 (BioGRID) [PMID 36252997]; FUBP3 (BioGRID) [PMID 36252997]; G6PD (BioGRID) [PMID 36252997]; H2BC18 (BioGRID) [PMID 36252997]; HDAC6 (BioGRID) [PMID 32869873]; HNRNPL (BioGRID) [PMID 36252997]; HNRNPM (BioGRID) [PMID 36252997]; HNRNPU (BioGRID) [PMID 36252997]; HRNR (BioGRID) [PMID 36252997]; ILF3 (BioGRID) [PMID 36252997]; MCCC1 (BioGRID) [PMID 36252997]; MCCC2 (BioGRID) [PMID 36252997]; NONO (BioGRID) [PMID 36252997]; PARP1 (BioGRID) [PMID 32869873]; PTBP1 (BioGRID) [PMID 36252997]; PTBP2 (BioGRID) [PMID 36252997].
LINC00624 interacts with PTBP3 (BioGRID) [PMID 36252997]; SERBP1 (BioGRID) [PMID 36252997]; SFPQ (BioGRID) [PMID 36252997]; SND1 (BioGRID) [PMID 32869873]; SRRT (BioGRID) [PMID 32869873]; STAU1 (BioGRID) [PMID 36252997]; STAU2 (BioGRID) [PMID 36252997]; TRIM28 (BioGRID) [PMID 32869873]; TUBA1A (BioGRID) [PMID 36252997]; TUBA1B (BioGRID) [PMID 36252997]; TUBA1C (BioGRID) [PMID 36252997]; UBAP2L (BioGRID) [PMID 32869873]; YBX3 (BioGRID) [PMID 36252997]; ZNF354C (BioGRID) [PMID 32869873].